Organism: Homo sapiens
Source: Enrichr library DisGeNET
Set type: genes associated with a disease
Resource: https://www.disgenet.org

Genes (58):
- FHL1 (four and a half LIM domains 1)
- LAMA2 (laminin subunit alpha 2)
- NEB (nebulin)
- ALPL (alkaline phosphatase, biomineralization associated)
- SLC39A13 (solute carrier family 39 member 13)
- ALG2 (ALG2 alpha-1,3/1,6-mannosyltransferase)
- COL9A2 (collagen type IX alpha 2 chain)
- FN1 (fibronectin 1)
- IFIH1 (interferon induced with helicase C domain 1)
- ACTA1 (actin alpha 1, skeletal muscle)
- DYNC1H1 (dynein cytoplasmic 1 heavy chain 1)
- VCP (valosin containing protein)
- DOK7 (docking protein 7)
- FGD4 (FYVE, RhoGEF and PH domain containing 4)
- TPM2 (tropomyosin 2)
- BICD2 (BICD cargo adaptor 2)
- CCN6 (cellular communication network factor 6)
- DPM3 (dolichyl-phosphate mannosyltransferase subunit 3, regulatory)
- PTH1R (parathyroid hormone 1 receptor)
- POC1A (POC1 centriolar protein A)
- TRAPPC11 (trafficking protein particle complex subunit 11)
- TRPV4 (transient receptor potential cation channel subfamily V member 4)
- SMARCAL1 (SNF2 related chromatin remodeling annealing helicase 1)
- HNRNPA1 (heterogeneous nuclear ribonucleoprotein A1)
- AP4B1 (adaptor related protein complex 4 subunit beta 1)
- BIN1 (bridging integrator 1)
- PLEKHG5 (pleckstrin homology and RhoGEF domain containing G5)
- L1CAM (L1 cell adhesion molecule)
- COL10A1 (collagen type X alpha 1 chain)
- HNRNPA2B1 (heterogeneous nuclear ribonucleoprotein A2/B1)
- SOD1 (superoxide dismutase 1)
- MATN3 (matrilin 3)
- DNAJB6 (DnaJ heat shock protein family (Hsp40) member B6)
- DYM (dymeclin)
- TTN (titin)
- CANT1 (calcium activated nucleotidase 1)
- TTN-AS1 (TTN antisense RNA 1)
- NEFH (neurofilament heavy chain)
- CLHC1 (clathrin heavy chain linker domain containing 1)
- TGFB1 (transforming growth factor beta 1)
- FKRP (fukutin related protein)
- TRIM32 (tripartite motif containing 32)
- COMP (cartilage oligomeric matrix protein)
- LTBP4 (latent transforming growth factor beta binding protein 4)
- DMD (dystrophin)
- ACAN (aggrecan)
- SLC6A17 (solute carrier family 6 member 17)
- NOG (noggin)
- EMD (emerin)
- MYH7 (myosin heavy chain 7)
- TTC19 (tetratricopeptide repeat domain 19)
- MMP13 (matrix metallopeptidase 13)
- MYOT (myotilin)
- COL2A1 (collagen type II alpha 1 chain)
- FLNC (filamin C)
- CHST3 (carbohydrate sulfotransferase 3)
- GFPT1 (glutamine--fructose-6-phosphate transaminase 1)
- CHKB (choline kinase beta)

Gene list: Waddling gait
